Gene list: abnormal bone marrow morphology
Species: Mus musculus (genes given as human orthologs)
Database: Harmonizome dataset MPO Gene-Phenotype Associations
Description: any structural anomaly of the soft tissue that fills the cavities of bones (Mammalian Phenotype Ontology, MP_0002397)
Link: http://www.informatics.jax.org/searches/Phat.cgi?id=MP:0002397
Set type: phenotype
Association: gene-phenotype associations from phenotyping studies of knockout mice
Measurement: association by various assays depending on phenotype

Genes (35):
- ANK1 (ankyrin 1)
- ARID4A (AT-rich interaction domain 4A)
- ATR (ATR checkpoint kinase)
- BBS12 (Bardet-Biedl syndrome 12)
- CCNE1 (cyclin E1)
- CEBPE (CCAAT enhancer binding protein epsilon)
- CLCN7 (Cl-/H+ antiporter 7)
- COL10A1 (collagen type X alpha 1 chain)
- CRH (corticotropin releasing hormone)
- CSF1 (colony stimulating factor 1)
- CSF1R (colony stimulating factor 1 receptor)
- CXCR2 (C-X-C motif chemokine receptor 2)
- DAB1 (DAB adaptor protein 1)
- EBF1 (EBF transcription factor 1)
- ESR2 (estrogen receptor 2)
- FGF2 (fibroblast growth factor 2)
- FLT3 (fms related receptor tyrosine kinase 3)
- GATA1 (GATA binding protein 1)
- HSPG2 (heparan sulfate proteoglycan 2)
- ID1 (inhibitor of DNA binding 1)
- LEP (leptin)
- MPIG6B (megakaryocyte and platelet inhibitory receptor G6b)
- NCOR2 (nuclear receptor corepressor 2)
- NFKB2 (nuclear factor kappa B subunit 2)
- PI16 (peptidase inhibitor 16)
- PPARG (peroxisome proliferator activated receptor gamma)
- SGPL1 (sphingosine-1-phosphate lyase 1)
- SIAH2 (siah E3 ubiquitin protein ligase 2)
- SPI1 (Spi-1 proto-oncogene)
- SPTA1 (spectrin alpha, erythrocytic 1)
- SRC (SRC proto-oncogene, non-receptor tyrosine kinase)
- STIM1 (stromal interaction molecule 1)
- TNS3 (tensin 3)
- UNC13D (unc-13 homolog D)
- UNC93B1 (unc-93B1 regulator of TLR signaling)
